# PRKX-AS1

Organism: Homo sapiens
Source: Enrichr library lncHUB lncRNA Co-Expression
Set type: genes whose expression correlates most with the named gene across public RNA-seq samples
Resource: https://amp.pharm.mssm.edu/lnchub/

Genes (100):
- ADGRE2 (adhesion G protein-coupled receptor E2)
- AGO3 (argonaute RISC catalytic component 3)
- AGO4 (argonaute RISC component 4)
- ANKRD36 (ankyrin repeat domain 36)
- ANKRD36B (ankyrin repeat domain 36B)
- ANKRD44 (ankyrin repeat domain 44)
- ARID1B (AT-rich interaction domain 1B)
- ARL17A (ARF like GTPase 17A)
- ARL17B (ARF like GTPase 17B)
- ARRDC5 (arrestin domain containing 5)
- ATAD5 (ATPase family AAA domain containing 5)
- ATG16L2 (autophagy related 16 like 2)
- ATP8B4 (ATPase phospholipid transporting 8B4 (putative))
- BIN2 (bridging integrator 2)
- BTBD18 (BTB domain containing 18)
- C11orf21 (chromosome 11 open reading frame 21)
- C16orf54 (chromosome 16 open reading frame 54)
- CARD8 (caspase recruitment domain family member 8)
- CCDC200 (coiled-coil domain containing 200)
- CD33 (CD33 molecule)
- CD84 (CD84 molecule)
- CERKL (CERK like autophagy regulator)
- CLEC12A (C-type lectin domain family 12 member A)
- CNTRL (centriolin)
- CRLF3 (cytokine receptor like factor 3)
- CSF3R (colony stimulating factor 3 receptor)
- DNAH1 (dynein axonemal heavy chain 1)
- DOCK2 (dedicator of cytokinesis 2)
- DOCK8 (dedicator of cytokinesis 8)
- EBLN2 (endogenous Bornavirus like nucleoprotein 2)
- EVI2B (ecotropic viral integration site 2B)
- FAM186B (family with sequence similarity 186 member B)
- GAB3 (GRB2 associated binding protein 3)
- GAPT (GRB2 binding adaptor protein, transmembrane)
- GCNT7 (glucosaminyl (N-acetyl) transferase family member 7)
- GPR174 (G protein-coupled receptor 174)
- HACD4 (3-hydroxyacyl-CoA dehydratase 4)
- HELB (DNA helicase B)
- HELZ (helicase with zinc finger)
- INO80D (INO80 complex subunit D)
- INPP5D (inositol polyphosphate-5-phosphatase D)
- IRAK3 (interleukin 1 receptor associated kinase 3)
- ITGA4 (integrin subunit alpha 4)
- KANSL1 (KAT8 regulatory NSL complex subunit 1)
- KMT2A (lysine methyltransferase 2A)
- KMT2D (lysine methyltransferase 2D)
- LRRC37A (leucine rich repeat containing 37A)
- LRRC37A2 (leucine rich repeat containing 37 member A2)
- MACROH2A1 (macroH2A.1 histone)
- MIS18BP1 (MIS18 binding protein 1)
- MPHOSPH9 (M-phase phosphoprotein 9)
- NAIP (NLR family apoptosis inhibitory protein)
- NCKAP1L (NCK associated protein 1 like)
- NFE2 (nuclear factor, erythroid 2)
- NKTR (natural killer cell triggering receptor)
- NPIPB5 (nuclear pore complex interacting protein family member B5)
- NPIPB6 (nuclear pore complex interacting protein family member B6)
- NPIPB8 (nuclear pore complex interacting protein family member B8)
- NPIPB9 (nuclear pore complex interacting protein family member B9)
- NUTM2G (NUT family member 2G)
- OCLM
- OGT (O-linked N-acetylglucosamine (GlcNAc) transferase)
- PHIP (PHIP subunit of CUL4-Ring ligase complex)
- PIK3R6 (phosphoinositide-3-kinase regulatory subunit 6)
- PRAM1 (PML-RARA regulated adaptor molecule 1)
- RASGRP4 (RAS guanyl releasing protein 4)
- RC3H1 (ring finger and CCCH-type domains 1)
- RGL4 (ral guanine nucleotide dissociation stimulator like 4)
- RGS18 (regulator of G protein signaling 18)
- RPA4 (replication protein A4)
- RSKR (ribosomal protein S6 kinase related)
- S100Z (S100 calcium binding protein Z)
- SLC35G6 (solute carrier family 35 member G6)
- SPDYE1 (speedy/RINGO cell cycle regulator family member E1)
- SPDYE16 (speedy/RINGO cell cycle regulator family member E16)
- SPDYE2 (speedy/RINGO cell cycle regulator family member E2)
- SPDYE21 (speedy/RINGO cell cycle regulator family member E21)
- SPDYE2B (speedy/RINGO cell cycle regulator family member E2B)
- SPDYE5 (speedy/RINGO cell cycle regulator family member E5)
- SPDYE6 (speedy/RINGO cell cycle regulator family member E6)
- SPDYE8 (speedy/RINGO cell cycle regulator family member E8)
- SPDYE9 (speedy/RINGO cell cycle regulator family member E9)
- SPN (sialophorin)
- TEC (tec protein tyrosine kinase)
- TET2 (tet methylcytosine dioxygenase 2)
- TEX52 (testis expressed 52)
- TMEM106A (transmembrane protein 106A)
- TMPPE (transmembrane protein with metallophosphoesterase domain)
- TNRC6B (trinucleotide repeat containing adaptor 6B)
- TSSK4 (testis specific serine kinase 4)
- TUT4 (terminal uridylyl transferase 4)
- TXK (TXK tyrosine kinase)
- USP15 (ubiquitin specific peptidase 15)
- WDFY2 (WD repeat and FYVE domain containing 2)
- ZC3HAV1 (zinc finger CCCH-type containing, antiviral 1)
- ZMYM6 (zinc finger MYM-type containing 6)
- ZNF169 (zinc finger protein 169)
- ZNF207 (zinc finger protein 207)
- ZNF808 (zinc finger protein 808)
- ZNF852 (zinc finger protein 852)
